Organism: Mus musculus
Source: miEAA, miRTarBase mature

microRNAs (7):
mmu-miR-185-5p mmu-miR-1943-5p mmu-miR-1953 mmu-miR-3076-5p mmu-miR-3109-3p mmu-miR-3473a mmu-miR-882

microRNA set: Ap1s3
